Compound: IC-87114
Species: Homo sapiens
Database: Probes & Drugs

Targets (4):
- PIK3CB (phosphatidylinositol-4,5-bisphosphate 3-kinase catalytic subunit beta): biochemical pActivity 4.46
- PIK3CD (phosphatidylinositol-4,5-bisphosphate 3-kinase catalytic subunit delta): inhibitor; biochemical pActivity 7.0; cellular pActivity 6.89
- PIK3CG (phosphatidylinositol-4,5-bisphosphate 3-kinase catalytic subunit gamma): biochemical pActivity 4.21
- PIK3R1 (phosphoinositide-3-kinase regulatory subunit 1): cellular pActivity 7.7
